GO term: ribosomal small subunit assembly
Species: Candida albicans SC5314
Database: Gene Ontology annotations
Description: The aggregation, arrangement and bonding together of constituent RNAs and proteins to form the small ribosomal subunit.
Identifier: GO:0000028
Parent terms: is a protein-RNA complex assembly; part of ribosome assembly; part of ribosomal small subunit biogenesis
Child terms with annotated genes: cytosolic small ribosomal subunit assembly (1)
Aspect: biological process
Evidence codes: IBA biological aspect of ancestor; IEA electronic annotation; IMP mutant phenotype

Genes annotated directly (2):
- WAL1 (actin-binding protein): acts upstream of or within, IMP PMID:15075276
- RPS28B (40S ribosomal protein eS28): acts upstream of or within, IEA | involved in, IBA

Genes annotated directly: involved in, IBA (4):
CAALFM_C202710CA, PWP2, RPS14B, YST1

Further genes annotated to more specific terms (1):
- CAALFM_C502070CA (RNA-binding ATPase activator)
